Transcription factor: NR0B1 (nuclear receptor subfamily 0 group B member 1)
Species: Homo sapiens
Database: ChEA3 tissue library, muscle
Content: genes co-expressed with the factor in samples of this tissue

Co-expressed genes (300):
FERD3L, FAM163B, GFRA3, IGDCC3, LIN28A, SLC39A2, PAX2, URAD, TLX1, REN, LTB, CNTNAP2, SALL4, SELENOV, SP6, CDX2, CELSR3, NUAK2, CYB5A, KDR, HOXB8, LIN28B, MCHR1, EFNA2, TRAFD1,
WDR86, CRHBP, GULP1, TDO2, SULT1C4, LIMD2, FREM1, TLE3, BIK, PRR35, KCNQ2, DNMT3B, BNIP3P9, RP11-736N17.11, EVX1, CLIP2, DSC2, TBX4, TVP23C-CDRT4, LAMC3, KIF26A, SEPTIN6, COL26A1, TTLL8, SLC32A1,
RP11-144A16.3, ABCA4, HOXD12, TBXT, EVX2, GNG8, PRMT2IP, TFAP2C, SSC4D, SLC22A2, PRAC1, SALL3, PELI1, RPL29P19, AC078899.4, RP4-673D20.5, HOXA1, ELFN1, TENM4, RP11-1H8.6, LINGO2, SH3BP1, LRRC75B, MEIS3P2, ASIC2,
APCDD1, RP11-44I10.5, PLPPR5, NR5A1, IL2RB, IGLON5, UNC5C, ENTREP2, GALNT8, RP11-757F18.3, TBX3, ZSCAN10, NUDT10, FIGNL2, NKX3-1, REM2, ACP3, TNFAIP2, LRFN5, RP5-1155K23.4, TNN, UNC5A, C19orf84, PRAC2, FEV,
CPA1, TEX13B, FOXP4, RP11-265D20.1, SHISAL2B, SUMO2P5, HPS3, ARSL, ADCY8, ENTPD3, LEF1, TNFSF15, RP11-420K14.3, MSX1, CRB2, DSG2, KIF5C, GPR20, RP11-98L5.4, IL4I1, SLC27A3, HTR1E, DNAAF11P1, NCOR1P3, DLL3,
CRABP2, TRIM71, COLEC12, SLC5A4, TMEFF1, HS3ST3B1, BST2, ETS1, ZNF697, KRTAP5-3, ZNF726, APBA2, KRTAP5-5, DLG4, FSCN1, MDK, TUBB2B, ZIC3, BANF1P2, BATF, BAMBI, NTRK2, MSANTD3-TMEFF1, F2RL1, MYO6,
SEPTIN9, GNG2, LINGO1, DPPA2, ISM1, SPIN4, FEZ1, FNDC11, FOXF1, HMGA1, KRTAP5-6, TSHZ1, SULT4A1, RSPO4, GALNT14, TNF, FOXO3B, ZFP36L1, PGGHG, HOXB9, SPRY4, BAHCC1, HMX1, OR5AO1P, COX5BP6,
PDZD4, FOXA3, AP000344.4, CD69, CTBP2, PMP22, EBI3, FBN3, GPSM3, CCDC178, NID2, COL4A6, NFKB2, TSPAN18, NBPF8, CCNB1IP1, NINL, LDB2, EBF4, MERTK, PTPN13, GNL3LP1, AVP, EFNB1, IGFBP3,
ZNF581, TSPAN11, BLMH, TPST1, C18orf54, GGT1, HSD17B14, FTLP12, ZDHHC22, THSD7B, SHC2, COL6A3, SRC, C20orf96, MAD2L2, CPXM1, MMP28, ROBO2, CRYGN, ARID3A, HIC2, INAVA, FGD1, NET1, MDFI,
ADARB2, ARHGEF3, SNCAIP, IGF2BP1, ATF3, TTLL4, OR2W5, CBX2, FMNL3, NFKBIE, BAIAP3, AFAP1L2, AGBL5, MTA3, CMTM3, TUB, MVB12A, KCNK5, CUL7, ZMIZ1, CYP2A13, COL6A2, OPRL1, TCF7L1, DLK2,
ADORA2A, CPNE2, ADGRG6, PLD2, VANGL2, RERG, PABPC1L2B, HOXB13, NHSL3, KLF3, LYZL1, HAUS4, CNTFR, IGF2BP2, ACTG1, STRA6, HNRNPA1, CD40, NRM, SLC7A3, TOP1MT, ZNF516, MICU3, EPHB4, CDH24,
BPNT2, AC009133.22, RP11-463C8.4, CRIPTOP7, TIAM1, KCND1, PRTG, SERPINB9, AP2B1, EIF3E, ETV2, NT5DC2, SLC16A9, SNAI1, BACC1, F7, PABPC1, TMEM200B, FBXL19, VAT1, RPRM, TKT, MAP4K2, TP53, FZD10
